positive regulation of response to wounding
Homo sapiens, Harmonizome dataset GO Biological Process Annotations 2025

Any process that activates or increases the frequency, rate or extent of response to wounding. (Gene Ontology, GO_1903036)

Link: http://amigo.geneontology.org/amigo/term/GO:1903036
Set type: biological process
Association: gene-biological process associations from curated gene annotations
Measurement: association by literature curation

Genes (31):
ACTG1, ADRA2A, ANXA1, ARFGEF1, CLDN1, CLDN3, CLDN4, CLEC7A, CNTF, DMTN, DUOX1, DUOX2, GRN, HBEGF, HRAS, HTN1, HTN3, INSL3, ITGB1, KANK1, MDK, MYLK, OCLN, PRKCE, PTK2,
PTN, REG3A, REG3G, SCARF1, TMEM97, VTN
